Organism: Gallus gallus
Source: Gene Ontology annotations
Aspect: molecular function
Evidence codes: IEA electronic annotation; ISS sequence or structural similarity

Genes annotated directly (2):
- PLTP: enables, IEA
- TMEM63B (transmembrane protein 63B): enables, ISS; IEA

GO term: sphingomyelin transfer activity
Removes a sphingomyelin from the outer leaflet of a donor membrane, transports it through the aqueous phase while protected in a hydrophobic pocket, and brings it to the outer leaflet of an acceptor membrane.
Identifier: GO:0140338
Synonyms: sphingomyelin carrier activity
Parent terms: is a phospholipid transfer activity; is a sphingolipid transfer activity
